GO term: regulation of defense response
Species: Canis lupus familiaris
Database: Gene Ontology annotations
Description: Any process that modulates the frequency, rate or extent of a defense response.
Identifier: GO:0031347
Parent terms: is a regulation of response to stress
Regulates: regulates defense response
Child terms with annotated genes: regulation of antimicrobial humoral response (4); negative regulation of defense response (128); positive regulation of defense response (232); regulation of innate immune response (270); regulation of defense response to virus (26); regulation of inflammatory response (199); regulation of defense response to fungus (3); regulation of defense response to bacterium (9); regulation of behavioral fear response (4)
Aspect: biological process
Further genes annotated only to more specific terms: 452
Evidence codes: IEA electronic annotation

Genes annotated directly (2):
- FBXL2 (F-box and leucine rich repeat protein 2): involved in, IEA
- LACC1 (laccase domain multifunctional purine nucleosidase 1): involved in, IEA
